Brachydactyly small stature face anomalies
Homo sapiens, Enrichr library Rare Diseases AutoRIF Gene Lists

Set type: genes associated with a disease
Resource: https://amp.pharm.mssm.edu/geneshot/

Genes (9):
CENPL, DNM3, EVC, GNAS, PDE4D, PRKAR1A, PTHLH, SMARCA2, TRPS1
